Panel: Ovarian Cancer
Species: Homo sapiens
Database: PanelApp Australia gene panels (green: diagnostic grade; amber: borderline; red: low evidence)
Description: This panel contains genes associated with ovarian cancer. Further information on the testing criteria for ovarian cancer can be found at eviQ: https://www.eviq.org.au/cancer-genetics/adult/genetic-testing-using-cancer-gene-panels/3783-ovarian-cancer-epithelial-panel-testing Only ‘Green’ genes should be tested and analysed for clinical testing, as they have sufficient peer-reviewed published evidence of association with ovarian cancer and are clinically actionable for diagnostic and/or predictive genetic testing. Ensure testing includes copy number variant (CNV) analysis, as CNVs contribute to a clinically significant proportion of pathogenic variants associated with familial risk of cancer. This panel has been compared against the Genomics England PanelApp and aligned with any assessments by ClinGen. This panel has been developed under the guidance of experts in cancer genetics (Dr Helen Mar Fan and Dr Nicola Poplawski).
Parent terms: is a Cancer Predisposition

Genes on the panel (17):
- BARD1 (BRCA1 associated RING domain 1): red, (monoallelic; Familial ovarian cancer, MONDO:0016248)
- BRCA1 (BRCA1 DNA repair associated): green, (monoallelic; Ovarian cancer, MONDO:0008170; BRCA1-related cancer predisposition, MONDO:0700268)
- BRCA2 (BRCA2 DNA repair associated): green, (monoallelic; Ovarian cancer, MONDO:0008170; BRCA2-related cancer predisposition, MONDO:0700269)
- BRIP1 (BRCA1 interacting DNA helicase 1): green, (monoallelic; Ovarian cancer, MONDO:0008170)
- CHEK2 (checkpoint kinase 2): red, (monoallelic; Familial ovarian cancer, MONDO:0016248)
- EPCAM (epithelial cell adhesion molecule): green, (monoallelic; Ovarian cancer, MONDO:0008170; Lynch syndrome 8, MONDO:0013196)
- MLH1 (mutL homolog 1): green, (both monoallelic and biallelic (but biallelic mutations cause a more severe disease form); Ovarian cancer, MONDO:0008170; Lynch syndrome 2, MONDO:0012249)
- MRE11 (MRE11 double strand break repair nuclease): red, (monoallelic; Familial ovarian cancer, MONDO:0016248)
- MSH2 (mutS homolog 2): green, (both monoallelic and biallelic (but biallelic mutations cause a more severe disease form); Ovarian cancer, MONDO:0008170; Lynch syndrome 1, MONDO:0007356)
- MSH6 (mutS homolog 6): green, (both monoallelic and biallelic (but biallelic mutations cause a more severe disease form); Ovarian cancer, MONDO:0008170; Lynch syndrome 5, MONDO:0013710)
- MUTYH (mutY DNA glycosylase): red, (both monoallelic and biallelic; Familial ovarian cancer, MONDO:0016248)
- PALB2 (partner and localizer of BRCA2): green, (monoallelic; Ovarian cancer, MONDO:0008170; PALB2-related cancer predisposition, MONDO:0700272)
- PMS2 (PMS1 homolog 2, mismatch repair system component): green, (both monoallelic and biallelic (but biallelic mutations cause a more severe disease form); Ovarian cancer, MONDO:0008170; Lynch syndrome 4, MONDO:0013699)
- RAD50 (RAD50 double strand break repair protein): red, (monoallelic; Familial ovarian cancer, MONDO:0016248)
- RAD51C (RAD51 paralog C): green, (monoallelic; Ovarian cancer, MONDO:0008170; RAD51C-related cancer predisposition, MONDO:0700273)
- RAD51D (RAD51 paralog D): green, (monoallelic; Ovarian cancer, MONDO:0008170; RAD51D-related cancer predisposition, MONDO:0700274)
- TP53 (tumor protein p53): green, (monoallelic; Ovarian cancer, MONDO:0008170; Li-Fraumeni syndrome, MONDO:0018875)
